lysine-tRNA ligase activity
Canis lupus familiaris, Gene Ontology annotations

Catalysis of the reaction: ATP + L-lysine + tRNA(Lys) = AMP + diphosphate + L-lysyl-tRNA(Lys).

Identifier: GO:0004824
Synonyms: lysyl-tRNA synthetase activity
Parent terms: is a aminoacyl-tRNA ligase activity
Aspect: molecular function
Evidence codes: IBA biological aspect of ancestor; IEA electronic annotation

Genes annotated directly (1):
- KARS1 (lysyl-tRNA synthetase 1): enables, IEA; IBA
